Compound: PD231601
Species: Homo sapiens
Database: Probes & Drugs

Targets (5):
- FBXO3 (F-box protein 3): biochemical pActivity 4.55
- RAB9A (RAB9A, member RAS oncogene family): biochemical pActivity 6.35
- KMT2A (lysine methyltransferase 2A): biochemical pActivity 5.5
- NPC1 (NPC intracellular cholesterol transporter 1): biochemical pActivity 6.0
- MEN1 (menin 1): biochemical pActivity 5.5
